PMC9669064-Table 3.xlsx-GSE61144 up-Gene Symbol
Homo sapiens, Enrichr library Rummagene signatures

Study: PMC9669064, GSE61144
Set type: gene sets mined from supplementary tables of open-access papers
Resource: https://rummagene.com/

Labelled up (315):
IL1R2, SLC2A3, IFITM2, MPZL1, PFKFB2, RALB, BMX, CSF2RA, SIRPB1, ANPEP, SAP30, CAMKK2, CTBS, IL13RA1, SDCBP, SLC11A1, STK17B, PTEN, ADM, LILRB1, ATG16L2, RGS2, GPAT3, NFIL3, RAB24,
NADK, OSM, KLHL8, CREB5, SYTL3, MTERF1, STX3, MCEMP1, CR1L, P2RX1, CEBPD, RNF149, IRAK3, CD55, GAB2, NLRX1, MSL3, CKAP4, PROK2, SLC9A8, S100A11, PILRB, PACSIN2, MAN2A2, RBP7,
CDA, QPCT, NAMPT, CYP4F3, ULK1, ZBTB16, OPLAH, MMP25, DPEP3, SLC2A14, CFLAR, IFNAR1, APMAP, KCNJ15, NOD2, NCF4, NCF2, MSRB2, SAMSN1, XPO6, BPI, MOSPD2, PPP4R1, CSF3R, ARG1,
ORM2, RNF24, CXCR2, NBEAL2, SIRPG, NRBF2, CLEC4E, IL18RAP, MYO1F, ALOX5AP, PREX1, EXTL3, SVIL, FAM53C, PHC2, SLC6A6, EIF2AK2, TRIB1, ABCG1, NARF, ACOX1, USP10, MBD6, FRAT1, ABHD5,
DHX34, TMCC3, TNFSF13B, SEMA4A, BAZ2B, ADGRG3, SLC31A2, CYSTM1, MAST3, GCA, AIM2, MTHFS, RFLNB, ZDHHC18, VNN1, UBALD2, BEST1, CDK5R1, LILRB5, FRAT2, HSDL2, B4GALT5, PLAUR, ADORA3, ST6GALNAC2,
GABARAPL1, NIBAN1, H2AC18, STXBP5, PFKFB4, RNASE6, ST3GAL4, CR1, MAP4K4, PYGL, IFRD1, SMAP2, CAMP, SLC49A4, SRPK1, REPS2, SBNO2, PGLYRP1, GABARAPL3, MGAM, DNTTIP1, DENND3, NQO2, CSRNP1, BAZ1A,
PLXDC2, IVNS1ABP, RRAGD, CEACAM4, BST1, RESF1, QTGAL, SKAP2, TLR2, TSEN34, LILRA3, IL1RN, LTB4R, RTN3, CYB5R4, NTNG2, FCGR2A, AQP9, ERGIC1, CA4, GAB4, DHRS9, TNFAIP6, BASP1, SPI1,
KBTBD7, LRP10, BCL6, ARHGAP19, LY96, CPD, ROPN1L, HECW2, SORL1, RASSF2, TGM3, SLC45A4, PANX2, ACTN1, SULF2, KLHL2, RNF144B, VASP, ELAPOR1, PGD, C1RL, OSBPL2, KIF1B, PELI1, ABHD2,
FKBP5, TREM1, CD93, TLR8, IL18R1, SH3BP5L, ALOX5, MXD1, LILRA5, TLE3, ORM1, ENTPD1, MAP3K2, ANXA3, VMP1, SIGLEC5, IL17RA, MXD3, ACSL4, CXCL16, CLEC7A, CEACAM21, KLF6, DYSF, MSRB1,
LILRA2, MTARC1, FPR1, ZNF281, SIPA1L2, ABTB1, DAPK2, PCNX1, WLS, ITGAM, SLC22A4, ARID3A, CEP19, RNF130, CEACAM3, BCL3, LILRA6, LPAR2, SIGLEC14, CHSY1, CEBPB, NLRP12, MMP9, HMGB2, TM6SF1,
DOCK5, PDLIM7, FBXL13, IRAG1, TMEM120A, ZNF438, IFITM3, ECHDC3, S100A8, TBC1D14, MKNK1, ADCY4, MGRN1, ADAM19, LILRA4, H2AC20, MME, PFKFB3, MTMR3, H2AC19, MBOAT7, TUBA4A, GPR160, TMX4, TREML2,
KIAA0319L, SLA, S100A9, LAMP2, FUT7, CRISPLD2, CHST15, LILRA1, LILRB2, SLC16A3, PRKDC, TLR5, MTX1, OSCAR, LRG1, SIPA1L1, CSNK1D, IRS2, NDEL1, MANSC1, PSTPIP2, ACSL1, H2BC5, CLEC4D, DUSP1,
F5, TLR4, ZNF467, TPST1, KLHL21, ITPRIP, RUBCNL, PLPPR2, PADI4, E2F3, PISD, ALPL, KCNJ2, IGF2R, CMTM2
